# Fc receptor signaling pathway

Organism: Mus musculus
Source: Gene Ontology annotations
Aspect: biological process
Evidence codes: IEA electronic annotation; ISO sequence orthology; ISS sequence or structural similarity

The series of molecular signals initiated by the binding of the Fc portion of an immunoglobulin to an Fc receptor on the surface of a target cell, and ending with the regulation of a downstream cellular process, e.g. transcription. The Fc portion of an immunoglobulin is its C-terminal constant region.

Genes annotated directly (3):
- Pigr (polymeric immunoglobulin receptor): involved in, IEA; ISO
- Kit (Kit proto-oncogene receptor tyrosine kinase): involved in, IEA; ISS; ISO
- Fcmr (Fc fragment of IgM receptor): involved in, IEA

Further genes annotated to more specific terms (18):
Cd247 Clec4d Clec4e Fcer1a Fcer1g Fcer2a Fcgr1 Fcgr2b Fcgr3 Fcgr4 Fer Ifng Lck Myo1g Nos2 Nr4a3 Oscar Siglech

Identifier: GO:0038093
Synonyms: Fc receptor signalling pathway
Parent terms: is a immune response-regulating cell surface receptor signaling pathway
Child terms with annotated genes: Fc-gamma receptor signaling pathway (15); Fc-epsilon receptor signaling pathway (6)
